Organism: Mus musculus
Source: Gene Ontology annotations
Aspect: biological process
Evidence codes: IMP mutant phenotype

Genes annotated directly (1):
- Nos3 (nitric oxide synthase 3, endothelial cell): involved in, IMP PMID:9466966

GO term: smooth muscle hyperplasia
A process, occurring in smooth muscle, in which there is an increase in cell number by cell division, often leading to an increase in the size of an organ.
Identifier: GO:0014806
Parent terms: is a smooth muscle adaptation; is a muscle hyperplasia
